Organism: Homo sapiens
Source: Human Phenotype Ontology gene annotations

Genes with this phenotype in their diseases (2):
- TNXB (tenascin XB): Classical-like Ehlers-Danlos syndrome type 1 (ORPHA:230839, occasional)
- COL7A1 (collagen type VII alpha 1 chain): recessive dystrophic epidermolysis bullosa (OMIM:226600)

Phenotype: Spontaneous esophageal perforation
The occurrence of the full-thickness tear (perforation) of the wall of the esophagus.
Identifier: HP:0005203
Synonyms: Spontaneous esophageal rupture
Parent terms: is a Abnormal esophagus morphology
